Gene list: PMC8242952-Table 2.xlsx-SLX321-v1mac Pvsm up-Unnamed 0
Species: Homo sapiens
Database: Enrichr library Rummagene signatures
Study: PMC8242952
Set type: gene sets mined from supplementary tables of open-access papers
Resource: https://rummagene.com/

Labelled up (767):
CD86, ADARB1, FRMD4B, KCNAB2, DNAJA4, PTPRG, CPT1A, KCNE3, ARHGAP10, NFATC2, JUP, AEBP1, DAPK2, TSHZ2, ABCA2, MEIOSIN, PARVB, RHOBTB1, RBMS3, CEMIP2, GEM, FUT9, CTNNA2, KCNB2, ZC3H12D,
BLNK, ATP2B4, RNASE6, MILR1, IL12RB2, L3MBTL3, WDFY4, CUL9, PLCG2, DEDD2, SDC3, IMPACT, EVL, TMEM184B, OSBPL10, GAPT, TMTC2, JAKMIP1, CD79A, AGBL4, N4BP1, NT5C3A, YY1, SPSB1, PIGG,
RPS6KB2, BANK1, RASSF4, RAB31, PLEKHG1, HAPLN1, ANKDD1B, ELFN2, TASP1, ACTN3, CMYA5, KIF21B, CCDC88B, ARL3, ATXN7L1, IRF8, CD72, WSB2, ITGA1, CD6, CDH12, ISG20, CPPED1, RGS7, LAT2,
GAB1, ATP10D, MUC2, CRYBG3, CIITA, ABR, LPAR6, TACC3, KCNA2, PITPNM2, ANK1, LIF, ITPR1, EBPL, LHFPL3, IFNGR1, CARMIL1, LCP2, AMPH, IRS2, FCRL2, ARPP21, GZMB, SIGIRR, CD22,
KLHDC4, SH3KBP1, CPSF4, SMIM14, CRIM1, IL21, TRAPPC9, GPRIN3, ARHGAP24, PEAK1, FAM81A, LAPTM5, S100A1, MT-CYB, TENM4, IFI30, CNBD1, NFIA, RPL37AP8, IKZF2, CCR6, CHD7, CTSH, OXR1, PLXNB2,
PTPN20, MGAT5, FCGR2B, GLI2, ARHGAP26, ABHD12B, TNFRSF1B, WNK1, DENND4A, LAT, ALCAM, ABCA5, FGD2, SNN, PACS2, MLLT3, KYNU, AFF3, STAP1, KHDRBS2, APBB2, TCL1A, IPCEF1, HDAC4, GGA2,
NCKAP5, CMPK2, TMEM154, STAG3, NDST1, EML3, VIPR2, SETBP1, PADI2, SIPA1L2, CD3D, SLFN5, C1QB, LRIG1, CCDC141, CAMK4, CEPT1, SH2D1A, TSPAN33, KIAA1671, SNTB1, MZB1, CUX2, ADRB2, NRXN3,
ANKRD35, SEMA4B, DNHD1, HPCAL1, PDE7B, CHN2, STAC, RCAN2, BCL2, SLC15A2, PIEZO1, SRGN, INPP4B, GRK3, EIPR1, RARB, KLHL14, DENND1C, CTSC, ZKSCAN5, PTPN6, ANK3, TTN, LTBP1, TCF7,
OTUD7B, BMP4, PTPN7, ALDH2, CHD8, PTPN13, FCRL1, IQSEC1, FTL, CD4, IL15, TBC1D2B, NIBAN3, HS3ST1, TNIK, PHACTR2, APOL2, MS4A1, NCALD, KCNH4, PPP6R1, WDFY1, SYK, NCF1, RNF149,
KLF12, SAT2, CCND3, SERINC5, GRIK4, PCNX2, PLD5, RNF144A, BATF, LTBP3, PRCP, PYHIN1, ZSCAN25, BICDL1, BCL11A, GRIA2, OLFM2, MT-ND6, XKRX, OGFRL1, ARAP2, LIPA, CMTM8, KIAA0825, AP3S2,
MCTP2, DGKD, MYLK, HHEX, ZNF395, STK17B, BICD1, CYRIA, RNF150, TC2N, ICOSLG, SLCO4A1, SEL1L3, THADA, THEMIS, PPP3CA, APOD, HVCN1, AHI1, UBD, SSBP3, PLD4, ITGAL, LY75, DLGAP1,
MLLT6, ZNF827, HECW2, IL6ST, ERP29, DGKH, RNASET2, RASSF1, KCNK5, FAT3, PSD3, LRP2, PDXK, EPHB1, SLC16A7, SLC8B1, EXOC6B, HIVEP1, SLC6A6, IRF5, RIPOR1, PPP1CC, IL11RA, FAM3C, DOK2,
CNTNAP2, SEMA7A, PDCD1, LIPN, ADAM23, EPM2A, ATP9A, KCNH3, CHD3, UBA52, TSPAN5, FKBP5, PAX5, MREG, SAMD4A, PSTPIP1, NCF1B, NR1D2, HMGN5, NTRK3, ZNF385A, MT-ND4L, USP4, TNFRSF25, POU2AF1,
ABCA4, IL6R, JAK3, APBA2, GLCCI1, GSAP, NAGK, ABTB3, ACTN1, SKAP2, KIF13A, CD93, CENPF, CD247, LRRK1, GBP7, ZCCHC14, PIKFYVE, EPB41L2, ASB2, VWA2, TGFB2, PLCG1, ADAM9, SP140,
AAK1, DSE, RGS3, TMEM178B, ZFYVE19, ASPM, PKIG, ENC1, FAM219A, CD5, FCRL5, KLRD1, GYS1, TRERF1, KMO, SPRED2, MDGA2, TSPAN32, RPL11, USH2A, KLHL33, DPEP2, GZMH, PHACTR1, RUFY3,
ZC3H12B, MAPKAPK3, CCDC50, ZNF536, PLPPR4, SLCO3A1, ABHD6, CTLA4, FCRLA, CLEC2D, MEFV, PRKCH, WWC2, CSF1R, WASHC4, SUSD1, CDK14, DRAM2, FAM174B, ZNF609, PC, PDE9A, MOB2, PITPNC1, PDE6B,
PLEK, MYH9, FCMR, RTN4IP1, TPX2, PLBD2, MN1, ZGPAT, MOB1A, MAF, ADAMTS10, LUZP2, TMC6, TMEM106C, SMPDL3A, ICA1, KSR2, RGS10, ZBTB38, IQCK, VCAM1, JAM3, ITGAX, CD96, RAB43,
TJP2, RASAL2, MVB12B, TCF4, KCNB1, TRAF1, SPOCK2, CD79B, PNOC, ALPL, UBASH3B, PELI2, MCC, LRRC8C, BTG2, SRRM2, ROBO2, SKAP1, ERGIC1, IL2RB, ITK, EYA2, RGS18, SMC6, MNDA,
SYNDIG1, CFH, COL16A1, HTR1F, TBC1D9, TRIM7, JCHAIN, CCDC14, SULF2, PRRC2C, XBP1, EML5, DNMT3A, LY75-CD302, THBS1, GIMAP8, NRXN1, SLC9A9, FASN, NRG1, MTCL2, AKAP5, DGKZ, CREB3L2, SLC22A17,
DMD, GRAP2, HCK, PCLO, EIF4G1, SLC7A10, VAT1L, NFKBIA, LYZ, LTBP4, GAB2, MT-CO3, GATA3, FGD4, AFF1, TNFRSF18, VCAN, PLEKHA2, NUMA1, ICOS, NCF1C, NIPAL2, RASGRP3, SOX5, RUBCNL,
TTC9, APOE, ZDHHC14, ATRNL1, TCIRG1, GIMAP7, RTP1, AUTS2, MAGI2, PLEKHG3, SGSM3, NUP62CL, HS6ST3, TROAP, TOX2, CD37, BCL11B, TIAM1, TP73, STK39, MTPN, NCOA1, COL6A3, RGS19, TUFT1,
IFNGR2, PLPP3, CARHSP1, MEF2C, ATP2B2, CCSAP, TREML2, RNF19A, RP2, SLC25A25, ARHGEF3, DHRS3, ATP10A, DOK5, AGAP1, TGFBR2, CD24, DUSP16, TSPO, CD84, FAM163A, RPL37A, GRM8, ESR1, WDR6,
SNX2, DKK2, ZFYVE9, MARCKS, L3MBTL4, CAB39, NFATC1, TPK1, CD55, HPS3, GPR155, ZC3H12A, PSMA2, RALGPS2, EGLN3, ZEB2, EHD4, TMCC3, STAT5B, DENND11, ADTRP, CD74, MARCHF1, PXYLP1, CD9,
LRRTM4, UNC93B1, KCNH2, CNR2, S1PR1, SSPN, LPL, CPNE5, BAZ2B, RAI14, MT-CO1, CD40LG, DAZAP1, CD19, ADAM19, TNNT3, SLFN12, NEK7, PDE1A, LEF1, PIK3AP1, TSPAN12, CLVS1, NEK10, SLA,
IGFBP4, PRKCQ, FER, SERPINE2, SELL, DST, ADGRG4, ATP8B1, RFFL, PHF19, TSPAN3, CACNA2D4, GRIK5, OTC, CHMP7, CDYL2, CD180, GNG2, ARRB1, SEMA4D, ZNF831, APOL1, XXYLT1, TRPS1, UTS2B,
CFAP92, RAP1A, DGKA, MRTFB, GIT1, PRKCE, NAB1, MPPED2, DENND3, CCSER1, EFCC1, VAV3, KCNK1, CD3E, MYB, SWAP70, TPD52, CD200, CD40, MMP9, ST6GALNAC5, GCNT2, AP1B1, TRAF2, GRAMD2B,
FCGR2C, FARP2, ITGB8, KBTBD8, TRIM13, SCG5, CTSS, SEC31A, GIMAP6, ZFPM1, FCHSD2, KEAP1, ZDBF2, WHRN, GRAMD1B, TIAM2, JADE3, IKBKE, DENND5B, TFRC, BRCA2, KLC1, RALGDS, PTGS1, LY96,
KCNN4, GAB4, CNIH3, SH2D2A, IL7R, LDLRAD4, MMP17, MANBA, ATXN1, LITAF, KIAA0040, RGS9, SLFN12L, MKI67, INPP5A, RBM47, CNNM4, CORO2A, GNAQ, FCER2, LDB2, CD28, ITPKB, PPFIA2, VAV2,
FCRL3, GBP4, FYB1, MYO1E, PLCL1, SPATA13, ST6GALNAC3, WHAMM, CD47, RAB3C, RASGEF1B, TLR7, PIGK, TRIM8, LRRK2, FCGR2A, KCNQ5, RPH3A, PDLIM1, GFI1, PDZD4, CD83, VWA3B, KCNMB4, TIGIT,
C3, TNFRSF13C, NHERF1, UBE2J1, HIVEP2, UBASH3A, TESPA1, EPHB6, PTPN11, LYN, SDF4, SP140L, MAPK6, HDAC9, FLOT2, SCN10A, RAB30, NRGN, RAB27A, OTOG, CCDC124, TTC27, MPEG1, BTK, EAF2,
TOX, CASS4, NPDC1, TLE1, CDR2, HHAT, CTTN, MGAM, SYPL1, SPSB2, CTNND2, TSPYL5, PIP5K1B, CENPE, NOTCH1, TCHH, EBF1
